NOB1
Homo sapiens, Harmonizome dataset Pathway Commons Protein-Protein Interactions

NIN1/RPN12 binding protein 1 homolog (S. cerevisiae). In yeast, over 200 protein and RNA cofactors are required for ribosome assembly, and these are generally conserved in eukaryotes. These factors orchestrate modification and cleavage of the initial 35S precursor rRNA transcript into the mature 18S, 5.8S, and 25S rRNAs, folding of the rRNA, and binding of ribosomal proteins and 5S RNA. Nob1 is involved in pre-rRNA processing. In a late cytoplasmic processing step, Nob1 cleaves a 20S rRNA intermediate at cleavage site D to produce the mature 18S rRNA (Lamanna and Karbstein, 2009 [PubMed 19706509]).[supplied by OMIM, Nov 2010] (NCBI Entrez Gene Database, 28987)

Link: http://www.ncbi.nlm.nih.gov/gene/28987
Set type: interacting protein
Association: protein-protein associations from low-throughput or high-throughput protein-protein interaction data
Measurement: association by data aggregation

Genes (429):
PARP1, LAD1, BCLAF1, RPL36A, PRRC2A, LSM7, POLD2, EPRS1, ZC3H15, G3BP1, RPL22, DUS3L, MARCKS, RPL15, RBM26, POLR2E, EIF4G1, TXN, CPSF6, GTF2I, DDX3Y, MCM5, EWSR1, TFAM, DAZAP1,
RPS23, IGF2BP3, ILF2, SRSF3, SRP14, CKAP5, AIMP2, LSM2, BUD23, FTSJ3, LYZ, NSRP1, ASPH, DKC1, POLR3A, DDX6, EIF3H, ZC3HAV1, FN1, CIRBP, RPL31, HNRNPU, PEG3, PES1, AIMP1,
ASF1A, PSPC1, C19orf53, PRNP, CCAR1, NRF1, RFC3, HADHA, DARS1, TAF15, RPLP2, QARS, MARCKSL1, RPL3, DDX1, ZFP91, RTCA, LRPPRC, RPL23, PUS7, HNRNPF, KHSRP, KPNA2, GAR1, RPS14,
CTNND1, EIF3A, U2AF1, EIF3G, SGPL1, HNRNPM, ARHGEF2, SREK1, RTCB, RPL24, GAPDH, SRP9, TRMT2A, SRRT, PPP1CA, ELAVL1, HNRNPLL, GUF1, HNRNPAB, SUB1, PTBP1, CDC5L, RPL17, SNRPB2, YTHDF2,
HNRNPR, ZRANB2, EIF4B, RPS27, LSM1, RPS18, COBLL1, DDX54, EIF3E, SMARCC1, SPATS2L, USP7, TRMT6, TUBB, RBM22, RPS3A, SF3A3, HMGB2, NELFB, SMU1, POP1, SUPT5H, HNRNPDL, AP2A1, CFAP410,
RPSA, RPL19, FASTKD2, HSPA8, RPS24, DDX42, LARP4B, DHX15, EXOSC4, USP10, PNO1, A1CF, RARS1, PTBP3, AUH, SUPT4H1, CDK2, MTDH, LSM6, RSL1D1, MTREX, EIF4H, SFPQ, FUS, AP2M1,
RPS15A, ZNF787, RPL23A, KPNB1, PUS7L, SYNCRIP, MTHFD1L, G3BP2, EIF2S3, LSM14B, RPS26, HMGB3, RPL26, EPB41, SSBP1, RBMX, LARS1, HNRNPA0, CAPRIN1, DDX55, PRKDC, DECR1, NOLC1, RPS17, BYSL,
PRPF19, MARS1, RPS8, CELF2, HNRNPH3, DNAJC9, XRCC6, POLR2H, DHX16, NOP16, SRSF2, DDX18, RPL10, ATIC, DRG1, RPS4Y2, RPL26L1, H1-0, UBAP2L, CPSF7, RPL8, IK, SRSF5, RRP12, TIAL1,
MPHOSPH10, EHHADH, ASCC2, MICU1, SHMT2, LRRC59, FUBP1, CSTF2, HSPA1B, GTPBP4, RTRAF, DDX3X, LIN28A, EIF3B, RBM14, SART1, RFC4, PUS1, H1-4, RPL35, RPS2, KIF2A, HSPA9, SLIRP, RBM19,
RPL38, NAA38, RPS28, EIF3K, HNRNPA2B1, USP39, CPSF1, SRSF1, TRMT112, HNRNPK, HKDC1, PBXIP1, NXF1, MTHFD1, EIF2S2, RBM12, TIA1, POLR1C, HNRNPL, MSH2, HDLBP, POLD3, CSDE1, KHDRBS1, YBX1,
NFATC2IP, NPLOC4, NMT1, APP, POP5, DBR1, API5, HMGB1, BUD31, H4C6, LSM14A, FIP1L1, CPSF2, SERBP1, EXOSC6, PRPF31, SNRPD2, RPS25, NOP9, SUMO2, PABPC1, DIS3, ERH, NUDT21, RNMT,
RPL18, MAP4, EMG1, LDHB, NONO, RFC5, UPF2, LIG3, HNRNPC, PCBP1, MCM3, EIF3F, RPS7, DTYMK, RPS11, PCBP2, SNRPD3, SNRPA1, RECQL, PDF, RPS4X, EEF1E1, RPS6, NOA1, DDX5,
SSB, RPL27A, RPP30, POLD1, CPSF3, HNRNPA1, ADD1, UHRF1, ASCC3, UBA52, HSD17B4, RBM3, RPS29, RPL7A, RBM27, EIF3I, RPS13, WDR6, TXNL4B, XRN2, RPS15, TSLIG2, EIF3L, DDX21, TSLIG3B,
GTF2E2, HNRNPA3, EIF2S1, IARS1, MATR3, RPL5, RPS12, EIF3D, LUC7L, POLRMT, U2AF2, RBM15, PECR, VHL, RASAL3, MAP1S, LUC7L2, SRSF11, HADHB, NSUN2, THRAP3, GTF2B, TRIM28, YTHDF3, SDAD1,
IGF2BP2, UBC, PUF60, TMEM214, RFC2, SF3B3, EFTUD2, LDHA, TRA2B, HNRNPH1, LSM3, PLK1, EIF3C, AP2B1, ERI1, HNRNPD, SNRPD1, ALYREF, PEG10, DPY30, SRSF6, SNRNP200, RNF2, TFPI, LARP1,
TRIM25, RBM42, RPS3, FMR1, MPO, HNRNPUL2, RPS10, RPL37, XRCC5, ACLY, MSH6, PABPC4, KARS1, ASF1B, FBXO6, IGF2BP1, CNBP, TBL2, EIF3M, ZC3H4, HEXIM1, RPS9, H3-3A, PABPN1, TARDBP,
EML4, MOGS, GEMIN5, DDX17, SRSF7, CSNK1A1, EPB41L2, ADD3, RBM39, PRMT1, TRMT61A, NUCLEOLIN, HEXIM2, ILF3, SND1, NARS1, CHCHD1, DHX8, RFC1, KCNAB2, POLDIP3, STRAP, TSLIG3A, DHX9, FBL,
SF3B1, FXR1, FEN1, CAMK2G
